MRF binding (GO:0043426)
Rattus norvegicus, miEAA, GO Annotations indirect mature

microRNAs (2):
rno-miR-145-5p, rno-miR-31a-5p
